autosomal dominant distal hereditary motor neuronopathy 3
Caenorhabditis elegans, Alliance of Genome Resources disease annotations

An autosomal dominant distal hereditary motor neuronopathy that has material basis in heterozygous mutation in the gene encoding heat-shock 27-kD protein-1 (HSPB1) on chromosome 7q11.23.

Identifier: DOID:0111207
Synonyms: DHMN2B; distal hereditary motor neuronopathy, Harding type IIB; distal hereditary motor neuronopathy type 2B; distal hereditary motor neuropathy, Harding type IIB; distal hereditary motor neuropathy type 2B; distal hereditary motor neuropathy, type IIB
Parent terms: is a autosomal dominant distal hereditary motor neuronopathy
Evidence codes: IEA electronic annotation

Associated genes (4):
- hsp-12.2 (Heat shock protein Hsp-12.2): implicated via orthology, IEA based on HSPB1 (Hsa)
- ZK1128.7 (SHSP domain-containing protein): implicated via orthology, IEA based on HSPB1 (Hsa)
- hsp-12.1 (SHSP domain-containing protein): implicated via orthology, IEA based on HSPB1 (Hsa)
- hsp-25 (SHSP domain-containing protein): implicated via orthology, IEA based on HSPB1 (Hsa)
